Organism: Sus scrofa
Source: Gene Ontology annotations
Aspect: cellular component
Evidence codes: IEA electronic annotation

Genes annotated directly: part of, IEA (5):
OSBPL10 OSBPL11 OSBPL5 OSBPL8 OSBPL9

GO term: intermembrane lipid transporter complex
A protein complex that mediates the transport of lipids between membranes, in which a lipid molecule or molecules is transferred through an aqueous phase from the outer leaflet of a donor membrane to the outer leaflet of an acceptor membrane.
Identifier: GO:7770015
Parent terms: is a transporter complex
